Relations of Homo sapiens EVA1B in MSigDB transcription factor motif sets, through Pathway Commons

EVA1B has its expression controlled by AR; E2F1; HMGA1; PTF1A; SPI1; TFDP1.